Compound: PD168465
Species: Homo sapiens
Database: Probes & Drugs

Targets (4):
- MAOB (monoamine oxidase B): biochemical pActivity 4.91
- MAOA (monoamine oxidase A): biochemical pActivity 4.77
- BCHE (butyrylcholinesterase): covalent; biochemical pActivity 4.59
- ACHE (acetylcholinesterase (Yt blood group)): biochemical pActivity 4.52
